Mitotic Prophase
Homo sapiens, Harmonizome dataset Reactome Pathways 2024

The cell cycle phase which is the first stage of M phase of mitosis and during which chromosomes condense and the two daughter centrioles and their asters migrate toward the poles of the cell. (Gene Ontology, GO_0000088)

Link: https://reactome.org/PathwayBrowser/#/R-HSA-68875
Set type: pathway
Association: protein-pathway associations from curated pathways
Measurement: association by literature curation

Genes (111):
AAAS, ARPP19, BANF1, BLZF1, CCNB1, CCNB2, CDK1, CNEP1R1, CTDNEP1, EMD, ENSA, GOLGA2, GORASP1, GORASP2, H2AB1, H2AC14, H2AC18, H2AC20, H2AC4, H2AC6, H2AC7, H2AJ, H2AX, H2AZ2, H2BC1,
H2BC11, H2BC12, H2BC12L, H2BC13, H2BC14, H2BC15, H2BC17, H2BC21, H2BC26, H2BC3, H2BC4, H2BC5, H2BC9, H3-3A, H3-4, H3C15, H3C8, H4C1, KMT5A, LEMD2, LEMD3, LMNA, LMNB1, LPIN1, LPIN2,
LPIN3, MAPK1, MAPK3, MASTL, MCPH1, NCAPD3, NCAPG2, NCAPH2, NDC1, NEK6, NEK7, NEK9, NUMA1, NUP107, NUP133, NUP153, NUP155, NUP160, NUP188, NUP205, NUP210, NUP214, NUP35, NUP37, NUP42,
NUP43, NUP50, NUP54, NUP58, NUP62, NUP85, NUP88, NUP93, NUP98, PHF8, PLK1, POM121, POM121C, PPP2CA, PPP2CB, PPP2R1A, PPP2R1B, PPP2R2D, PRKCA, PRKCB, RAB1A, RAB1B, RAB2A, RAE1, RANBP2,
RB1, SEC13, SEH1L, SET, SMC2, SMC4, TMPO, TPR, USO1, VRK1, VRK2
